GO term: stereocilium coat
Species: Mus musculus
Database: Gene Ontology annotations
Description: A glycocalyx on the the endolymphatic surface of a cochlear hair cell that coats the external surface of each stereocilium and maintains a small distance between adjacent stereocilia in the bundle.
Identifier: GO:0120234
Synonyms: stereocilium glycocalyx
Parent terms: is a glycocalyx
Aspect: cellular component
Evidence codes: IDA direct assay

Genes annotated directly (1):
- Pkhd1l1 (polycystic kidney and hepatic disease 1-like 1): located in, IDA (part of cochlear outer hair cell; part of cochlea) PMID:31444330
